Birt-Hogg-Dube syndrome
Caenorhabditis elegans, Alliance of Genome Resources disease annotations

A skin disease that is characterized by hair follicle hamartomas, kidney tumors, and spontaneous pneumothorax, has material basis in heterozygous mutation in the gene encoding folliculin (FLCN) on chromosome 17p11.

Identifier: DOID:0050676
Synonyms: BHD; Birt-Hogg-Dubé syndrome; fibrofolliculomas with trichodiscomas and acrochordons; Hornstein-Birt-Hogg-Dubé syndrome; Hornstein-Knickenberg syndrome; renal cystadenocarcinoma and nodular dermatofibrosis
Parent terms: is a autosomal dominant disease; is a skin disease; is a Hereditary Neoplastic Syndromes
Evidence codes: IEA electronic annotation; IMP mutant phenotype

Associated genes (1):
- flcn-1 (Folliculin;Folliculin DENN domain-containing protein;UDENN FLCN/SMCR8-type domain-containing protein): implicated via orthology, IEA based on BHD (Dme), FLCN (Hsa), Flcn (Mmu), flcn (Dre) | implicated, IMP PMID:26439621
